# multiple congenital anomalies-hypotonia-seizures syndrome 2

Organism: Drosophila melanogaster
Source: Alliance of Genome Resources disease annotations
Evidence codes: IEA electronic annotation

A multiple congenital anomalies-hypotonia-seizures syndrome that is characterized by X-linked recessive inheritance of dysmorphic features, neonatal hypotonia, myoclonic seizures and variable abnormalities involving the central nervous, cardiac, and urinary systems that has material basis in mutation in the PIGA gene on chromosome Xp22.

Associated genes (1):
- PIG-A (Phosphatidylinositol glycan anchor biosynthesis class A): implicated, CEC (TI{KozakGAL4}PIG-A<CR70080-KO-kG4>) PMID:38124489; CEA (TI{KozakGAL4}PIG-A<CR70080-KO-kG4>) PMID:39947185; CEC (P{TRiP.HMJ23951}unspecified) PMID:39947185; 3 more | implicated via orthology, IEA based on PIGA (Hsa)

Identifier: DOID:0080139
Synonyms: DEE20; developmental and epileptic encephalopathy 20; early infantile epileptic encephalopathy 20; EIEE20; glycosylphosphatidylinositol biosynthesis defect 4; GPIBD4
Parent terms: is a early infantile epileptic encephalopathy; is a X-linked recessive disease; is a multiple congenital anomalies-hypotonia-seizures syndrome; is a developmental and epileptic encephalopathy
